Organism: Sus scrofa
Source: Gene Ontology annotations
Aspect: biological process
Evidence codes: IEA electronic annotation

Genes annotated directly (1):
- SLC35E3 (solute carrier family 35 member E3): involved in, IEA

Further genes annotated to more specific terms (146):
- CDC50B (cell division cycle 50 P4-ATPase accessory subunit B)
- SLC66A2 (solute carrier family 66 member 2)
- PITPNC1 (phosphatidylinositol transfer protein cytoplasmic 1)
- SLC35A1 (solute carrier family 35 member A1)
- ELSPBP1 (epididymal sperm binding protein 1)
- ABCD1 (ATP binding cassette subfamily D member 1)
- SERINC5 (serine incorporator 5)
- A0A287AE00
- SLC25A47 (solute carrier family 25 member 47)
- P2RX7 (purinergic receptor P2X 7)
- MFSD2A (MFSD2 lysolipid transporter A, lysophospholipid)
- ATP8A1 (ATPase phospholipid transporting 8A1)
- SLC35B4 (solute carrier family 35 member B4)
- ESYT1 (extended synaptotagmin 1)
- ABCC6 (ATP binding cassette subfamily C member 6)
- ATP11B (ATPase phospholipid transporting 11B (putative))
- CDC50A (cell division cycle 50 P4-ATPase accessory subunit A)
- LOC100625134 (phospholipid-transporting ATPase IB)
- SLC35A4 (solute carrier family 35 member A4)
- SLC37A2 (solute carrier family 37 member 2)
- ATG9A (autophagy related 9A)
- ANO5 (anoctamin 5)
- APOE (apolipoprotein E)
- SLC25A33 (solute carrier family 25 member 33)
- PITPNB (phosphatidylinositol transfer protein beta)
- PITPNA (phosphatidylinositol transfer protein alpha)
- CALHM3 (calcium homeostasis modulator 3)
- BSP1 (binder of sperm 1)
- SLC37A4 (solute carrier family 37 member 4)
- PLSCR4 (phospholipid scramblase 4)
- ATP8B3 (ATPase phospholipid transporting 8B3)
- ANO3 (anoctamin 3)
- TMEM41B (transmembrane protein 41B)
- ABCA12 (ATP binding cassette subfamily A member 12)
- XKR6 (XK related 6)
- Q15B89
- PLTP (phospholipid transfer protein)
- A0A5G2R6H6
- PITPNM2 (phosphatidylinositol transfer protein membrane associated 2)
- OSBPL5 (oxysterol binding protein like 5)
- APOA5 (apolipoprotein A5)
- VAT1 (vesicle amine transport 1)
- LOC100523747 (phospholipid-transporting ATPase IB)
- ATP9A (ATPase phospholipid transporting 9A)
- SHOC2 (SHOC2 leucine rich repeat scaffold protein)
- SLC25A17 (solute carrier family 25 member 17)
- XKR7 (XK related 7)
- TRPC5 (transient receptor potential cation channel subfamily C member 5)
- ATP10B (ATPase phospholipid transporting 10B (putative))
- VPS13A (vacuolar protein sorting 13 homolog A)
- ABCC5 (ATP binding cassette subfamily C member 5)
- SLC25A4 (solute carrier family 25 member 4)
- OSBPL9 (oxysterol binding protein like 9)
- SLC25A24 (solute carrier family 25 member 24)
- A0A286ZPP1
- ATP11C (ATPase phospholipid transporting 11C)
- PLSCR5 (phospholipid scramblase family member 5)
- GLTP (glycolipid transfer protein)
- ABCA3 (ATP binding cassette subfamily A member 3)
- VPS13D (vacuolar protein sorting 13 homolog D)
- ANO4 (anoctamin 4)
- APOC3 (apolipoprotein C3)
- LRRC8E (leucine rich repeat containing 8 VRAC subunit E)
- XKR4 (XK related 4)
- ABCC11 (ATP binding cassette subfamily C member 11)
- OSBPL8 (oxysterol binding protein like 8)
- SLC35D3 (solute carrier family 35 member D3)
- LRRC8C (leucine rich repeat containing 8 VRAC subunit C)
- ATP10A (ATPase phospholipid transporting 10A (putative))
- SLC35D4 (solute carrier family 35 member D4)
- SLC17A9 (solute carrier family 17 member 9)
- PRELID3B (PRELI domain containing 3B)
- PRELID1 (PRELI domain containing 1)
- ATP8B2 (ATPase phospholipid transporting 8B2)
- A0A8W4FFD2
- SLC25A31 (solute carrier family 25 member 31)
- TRPV4 (transient receptor potential cation channel subfamily V member 4)
- BSPH1 (binder of sperm protein homolog 1)
- SLC35D1 (solute carrier family 35 member D1)
- SLC25A41 (solute carrier family 25 member 41)
- SLC25A23 (solute carrier family 25 member 23)
- SLC25A36 (solute carrier family 25 member 36)
- ABCA1 (ATP binding cassette subfamily A member 1)
- ATP11A (ATPase phospholipid transporting 11A)
- ABCG1 (ATP binding cassette subfamily G member 1)
- SLC35C1 (solute carrier family 35 member C1)
- CALHM4 (calcium homeostasis modulator family member 4)
- EPG5 (ectopic P-granules 5 autophagy tethering factor)
- ATP9B (ATPase phospholipid transporting 9B (putative))
- VPS13C (vacuolar protein sorting 13 homolog C)
- CALHM6 (calcium homeostasis modulator family member 6)
- ATP8B4 (ATPase phospholipid transporting 8B4 (putative))
- SLC25A42 (solute carrier family 25 member 42)
- I3LV60
- OSBPL11 (oxysterol binding protein like 11)
- SLC37A1 (solute carrier family 37 member 1)
- SLC35D2 (solute carrier family 35 member D2)
- APOA4 (apolipoprotein A4)
- OSBPL10 (oxysterol binding protein like 10)
- SLC25A16 (solute carrier family 25 member 16)
- SLC25A51 (solute carrier family 25 member 51)
- ATG9B (autophagy related 9B)
- ATP8B1 (ATPase phospholipid transporting 8B1)
- PLSCR1 (phospholipid scramblase 1)
- SLC35B2 (solute carrier family 35 member B2)
- ABCC1 (ATP binding cassette subfamily C member 1)
- OSBP (oxysterol binding protein)
- CALHM1 (calcium homeostasis modulator 1)
- ABCA7 (ATP binding cassette subfamily A member 7)
- MTTP (microsomal triglyceride transfer protein)
- SLC25A19 (solute carrier family 25 member 19)
- CALHM2 (calcium homeostasis modulator family member 2)
- CLPTM1L (CLPTM1 like)
- PRELID2 (PRELI domain containing 2)
- ABCB1 (ATP-binding cassette, sub-family B (MDR/TAP), member 1)
- ATP10D (ATPase phospholipid transporting 10D (putative))
- SCARB1 (scavenger receptor class B member 1)
- SLC25A5 (solute carrier family 25 member 5)
- LRRC8B (leucine rich repeat containing 8 VRAC subunit B)
- SLC35A5 (solute carrier family 35 member A5)
- ANKH (ANKH inorganic pyrophosphate transport regulator)
- SLC44A4 (solute carrier family 44 member 4)
- PLSCR3 (phospholipid scramblase 3)
- SLC35A3 (solute carrier family 35 member A3)
- CALHM5 (calcium homeostasis modulator family member 5)
- SLC25A32 (solute carrier family 25 member 32)
- TMEM63B (transmembrane protein 63B)
- GLTPD2 (glycolipid transfer protein domain containing 2)
- XKR8 (XK related 8)
- SLC33A1 (solute carrier family 33 member 1)
- PITPNM1 (phosphatidylinositol transfer protein membrane associated 1)
- PLEKHA8 (pleckstrin homology domain containing A8)
- APOA1 (apolipoprotein A1)
- NME4 (NME/NM23 nucleoside diphosphate kinase 4)
- SLC25A6 (solute carrier family 25 member 6)
- SPNS1 (SPNS lysolipid transporter 1, lysophospholipid)
- SLC25A53 (solute carrier family 25 member 53)
- LRRC8A (leucine rich repeat containing 8 VRAC subunit A)
- SLC35G6 (solute carrier family 35 member G6)
- LOC100156421 (phospholipid-transporting ATPase FetA)
- STARD7 (StAR related lipid transfer domain containing 7)
- SLC35A2 (solute carrier family 35 member A2)
- SLC35B1 (solute carrier family 35 member B1)
- TRIAP1 (TP53 regulated inhibitor of apoptosis 1)
- PANX1 (pannexin 1)
- ABCA4 (ATP binding cassette subfamily A member 4)

GO term: organophosphate ester transport
The directed movement of organophosphate esters into, out of or within a cell, or between cells, by means of some agent such as a transporter or pore. Organophosphate esters are small organic molecules containing phosphate ester bonds.
Identifier: GO:0015748
Parent terms: is a transport
Child terms with annotated genes: nucleotide transport (38); hexose phosphate transport (3); nucleotide-sugar transmembrane transport (14); coenzyme A transport (3); phospholipid transport (89); fatty-acyl-CoA transport (3); thiamine pyrophosphate transmembrane transport (2)
